Organism: Mus musculus
Source: MSigDB 2026.2.Mm, GO molecular function

Members (11):
1700009N14Rik, Bcdin3d, Dhx36, Dicer1, Lin28a, Prkra, Ran, Rasl2-9, Tarbp2, Trub1, Xpo5

Gene list: GOMF_PRE_MIRNA_BINDING
pre-miRNA binding
Exact source: GO:0070883
